pyrithione
Homo sapiens, DSigDB

Evidence: ChEMBL activity

Targets (4):
- KAT2A (lysine acetyltransferase 2A): Potency 12589.3 nM
- KDM4A (lysine demethylase 4A): Potency 3548.1 nM
- GFER (growth factor, augmenter of liver regeneration): AC50 432.0 nM
- EHMT2 (euchromatic histone lysine methyltransferase 2): Potency 1122.0 nM
